chromosome 1p36 deletion syndrome
Homo sapiens, Alliance of Genome Resources disease annotations

A chromosomal deletion syndrome that has material basis in by deletion of the chromosome 1p36 region and is characterized by severe intellectual disability, a small head, deep-set eyes with straight eyebrows, midface hypoplasia, a broad, flat nose, a pointed chin and low-set ears.

Identifier: DOID:0060410
Synonyms: 1p36.33 deletion; 1p36 deletion syndrome; chromosome 1, 1p36 deletion syndrome; chromosome 1p36 deletion syndrome, distal; deletion 1p36; monosomy 1p36
Parent terms: is a chromosomal deletion syndrome
Evidence codes: IEA electronic annotation

Associated genes (2):
- CASZ1 (castor zinc finger 1): implicated via orthology, IEA based on Casz1 (Mmu)
- KCNAB2 (potassium voltage-gated channel subfamily A regulatory beta subunit 2): implicated via orthology, IEA based on Kcnab2 (Mmu)
